# formaldehyde oxidation

Organism: Homo sapiens
Source: HumanCyc, ConsensusPathDB

Genes (2):
ADH5 ESD
